Organism: Danio rerio
Source: Alliance of Genome Resources curated wild-type expression
Aspect: zebrafish anatomy

Genes expressed here (6):
- bhlhe41 (basic helix-loop-helix family, member e41): (Hatching:Pec-fin, RNA in situ) PMID:19578937; (Hatching:Long-pec, RNA in situ) PMID:19578937; 2 more
- celsr1b (cadherin EGF LAG seven-pass G-type receptor 1b): (Hatching:Long-pec, RNA in situ) PMID:35213071
- celsr3 (cadherin, EGF LAG seven-pass G-type receptor 3): (Larval:Protruding-mouth, RNA in situ) PMID:35213071; (Pharyngula:Prim-15, RNA in situ) PMID:35213071
- otpb (orthopedia homeobox b): (Pharyngula:Prim-25, RNA in situ) PMID:17074092
- th (tyrosine hydroxylase): (Pharyngula:Prim-5, immunohistochemistry) PMID:10191060
- ucn1 (urocortin 1): (Pharyngula:Prim-15, RNA in situ) PMID:20533356

Structure: tract of the postoptic commissure
Tract that extends from the postoptic commissure through a curved trajectory in the diencephalon into the ventral midbrain. In the anterior diencephalon the TOP is a single tract but caudally the axons of the TPOC diverge and tend to grow in distinct parallel bundles. The more dorsal bundles extend in the dorsolateral tegmentum, the ventral bundles of the TPOC merge into the DLF in the hindbrain.
Identifier: ZFA:0001366
Synonyms: TPOC
Parent terms: is a white matter; part of postoptic commissure
